# ATP13A2

Organism: Homo sapiens
Source: Enrichr library BioPlex 2017
Set type: proteins that physically interact with the named protein or belong to its complex
Resource: http://bioplex.hms.harvard.edu/

Genes (16):
- CD79B (CD79b molecule)
- HAVCR2 (hepatitis A virus cellular receptor 2)
- HLA-DPA1 (major histocompatibility complex, class II, DP alpha 1)
- MCOLN3 (mucolipin TRP cation channel 3)
- PCDHA3 (protocadherin alpha 3)
- PCDHB11 (protocadherin beta 11)
- PCDHGB4 (protocadherin gamma subfamily B, 4)
- PEX19 (peroxisomal biogenesis factor 19)
- PTH1R (parathyroid hormone 1 receptor)
- RNF170 (ring finger protein 170)
- SCN3B (sodium voltage-gated channel beta subunit 3)
- SLC17A2 (solute carrier family 17 member 2)
- SLC39A4 (solute carrier family 39 member 4)
- SLC4A8 (solute carrier family 4 member 8)
- SLC9D1 (solute carrier family 9 member D1)
- ZNRF4 (zinc and ring finger 4)
